# nr1i2

Organism: Homo sapiens
Source: Harmonizome dataset GeneRIF Biological Term Annotations
Set type: biological term
Association: gene-biological term associations from literature-supported statements describing functions of genes
Measurement: association by literature curation

nuclear receptor subfamily 1, group I, member 2. This gene product belongs to the nuclear receptor superfamily, members of which are transcription factors characterized by a ligand-binding domain and a DNA-binding domain. The encoded protein is a transcriptional regulator of the cytochrome P450 gene CYP3A4, binding to the response element of the CYP3A4 promoter as a heterodimer with the 9-cis retinoic acid receptor RXR. It is activated by a range of compounds that induce CYP3A4, including dexamethasone and rifampicin. Several alternatively spliced transcripts encoding different isoforms, some of which use non-AUG (CUG) translation initiation codon, have been described for this gene. Additional transcript variants exist, however, they have not been fully characterized. [provided by RefSeq, Jul 2008] (NCBI Entrez Gene Database, 8856)

Genes (14):
- ABCB1 (ATP binding cassette subfamily B member 1)
- ABCC2 (ATP binding cassette subfamily C member 2)
- ABCG2 (ATP binding cassette subfamily G member 2 (JR blood group))
- CYP2B6 (cytochrome P450 family 2 subfamily B member 6)
- CYP3A4 (cytochrome P450 family 3 subfamily A member 4)
- ESR1 (estrogen receptor 1)
- ETV6 (ETS variant transcription factor 6)
- GATA1 (GATA binding protein 1)
- MIR34A (microRNA 34a)
- NR1I2 (nuclear receptor subfamily 1 group I member 2)
- NR1I3 (nuclear receptor subfamily 1 group I member 3)
- PIAS3 (protein inhibitor of activated STAT 3)
- PPARA (peroxisome proliferator activated receptor alpha)
- RXRA (retinoid X receptor alpha)
